Organism: Homo sapiens
Source: Harmonizome dataset GO Cellular Component Annotations 2015
Set type: cellular component

Genes (15):
CNOT1, CNOT10, CNOT11, CNOT12, CNOT2, CNOT3, CNOT4, CNOT6, CNOT6L, CNOT7, CNOT8, CNOT9, CPEB3, PATL1, TOB1

Gene set: ccr4-not complex
The evolutionarily conserved CCR4-NOT complex is involved in several aspects of mRNA metabolism, including repression and activation of mRNA initiation, control of mRNA elongation, and the deadenylation and subsequent degradation of mRNA. In Saccharomyces the CCR4-NOT complex comprises a core complex of 9 proteins (Ccr4p, Caf1p, Caf40p, Caf130p, Not1p, Not2p, Not3p, Not4p, and Not5p), Caf4p, Caf16p, and several less well characterized proteins. (Gene Ontology, GO_0030014)
Link: http://amigo.geneontology.org/amigo/term/GO:0030014
